Structure: forelimb digit 5 phalanx
Species: Mus musculus
Database: Alliance of Genome Resources curated wild-type expression
Identifier: EMAPA:19121
Parent terms: is a forelimb phalanx; part of forelimb digit 5
Aspect: anatomical structure

Genes expressed here (5):
- Col9a1 (collagen, type IX, alpha 1): (TS23, RNA in situ) PMID:21267068
- Cthrc1 (collagen triple helix repeat containing 1): (TS23, RNA in situ) PMID:21267068
- Hoxa13 (homeobox A13): (TS23, RNA in situ) PMID:21267068
- Tgfbi (transforming growth factor, beta induced): (TS23, RNA in situ) PMID:21267068
- Tgif2 (TGFB-induced factor homeobox 2): (TS23, RNA in situ) PMID:21267068
